Organism: Xenopus tropicalis
Source: Alliance of Genome Resources disease annotations
Evidence codes: IEA electronic annotation

Associated genes (36):
- sparc (secreted protein, acidic, cysteine-rich (osteonectin)): marker via orthology, IEA based on Sparc (Rno)
- LOC105946938 (interleukin-1 beta-like): implicated via orthology, IEA based on Il1b (Rno)
- ep300 (E1A binding protein p300): implicated via orthology, IEA based on Ep300 (Rno)
- LOC100493300 (perforin-1): marker via orthology, IEA based on Prf1 (Rno)
- tgfbr2 (transforming growth factor beta receptor 2): implicated via orthology, IEA based on Tgfbr2 (Rno)
- LOC100497914 (complement C3): implicated via orthology, IEA based on C3 (Mmu)
- LOC108646250 (complement C3): implicated via orthology, IEA based on C3 (Mmu)
- LOC100497957 (coagulation factor XIII B chain): implicated via orthology, IEA based on CFHR5 (Hsa)
- LOC100489487 (perforin-1): marker via orthology, IEA based on Prf1 (Rno)
- LOC100491968 (complement C3): implicated via orthology, IEA based on C3 (Mmu)
- LOC101734099 (complement C3): implicated via orthology, IEA based on C3 (Mmu)
- ccn2 (cellular communication network factor 2): marker via orthology, IEA based on Ccn2 (Rno)
- c3 (complement C3): implicated via orthology, IEA based on C3 (Mmu)
- cfb (complement factor B): implicated via orthology, IEA based on CFB (Hsa)
- cxcr2 (C-X-C motif chemokine receptor 2): marker via orthology, IEA based on Cxcr1 (Rno)
- ccr6 (chemokine (C-C motif) receptor 6): marker via orthology, IEA based on Ccr6 (Rno)
- LOC100497496 (coagulation factor XIII B chain): implicated via orthology, IEA based on CFH (Hsa), CFHR5 (Hsa)
- cfhr4 (complement factor H related 4): implicated via orthology, IEA based on CFHR5 (Hsa)
- cfh (complement factor H): implicated via orthology, IEA based on CFH (Hsa), CFHR5 (Hsa), Cfh (Mmu)
- LOC100492134 (complement C3): implicated via orthology, IEA based on C3 (Mmu)
- edn1 (endothelin 1): implicated via orthology, IEA based on Edn1 (Rno)
- pfn1 (profilin 1): implicated via orthology, IEA based on Pfn1 (Rno)
- prf1.2 (perforin 1 gene 2): marker via orthology, IEA based on Prf1 (Rno)
- LOC100492966 (A.superbus venom factor 1): implicated via orthology, IEA based on C3 (Mmu)
- cdkn1b (cyclin-dependent kinase inhibitor 1B (p27, Kip1)): marker via orthology, IEA based on Cdkn1b (Rno)
- LOC100497762 (complement C3): implicated via orthology, IEA based on C3 (Mmu)
- myoc (myocilin, trabecular meshwork inducible glucocorticoid response): marker via orthology, IEA based on Myoc (Rno)
- svep1l (sushi, von Willebrand factor type A, EGF and pentraxin domain containing 1 like): implicated via orthology, IEA based on CFH (Hsa), CFHR5 (Hsa)
- il1b (interleukin 1 beta): implicated via orthology, IEA based on Il1b (Rno)
- LOC101732506 (perforin-1): marker via orthology, IEA based on Prf1 (Rno)
- f5 (coagulation factor V (proaccelerin, labile factor)): implicated via orthology, IEA based on F5 (Rno)
- LOC100493140 (perforin-1): marker via orthology, IEA based on Prf1 (Rno)
- cdk2 (cyclin-dependent kinase 2): implicated via orthology, IEA based on Cdk2 (Rno)
- fn1 (fibronectin 1): implicated via orthology, IEA based on FN1 (Hsa) | marker via orthology, IEA based on Fn1 (Rno)
- prf1 (perforin 1): marker via orthology, IEA based on Prf1 (Rno)
- cfhr5 (complement factor H related 5): implicated via orthology, IEA based on CFHR5 (Hsa), Cfh (Mmu)

Further genes annotated to more specific terms (2):
dgke, sox18

Disease: membranoproliferative glomerulonephritis
Chronic glomerulonephritis characterized histologically by proliferation of MESANGIAL CELLS, increase in the MESANGIAL EXTRACELLULAR MATRIX, and a thickening of the glomerular capillary walls. This may appear as a primary disorder or secondary to other diseases including infections and autoimmune disease SYSTEMIC LUPUS ERYTHEMATOSUS. Various subtypes are classified by their abnormal ultrastructures and immune deposits. Hypocomplementemia is a characteristic feature of all types of MPGN.
Identifier: DOID:2920
Synonyms: chronic glomerulonephritis, lobular; Dense Deposit Disease; Hypocomplementemic Glomerulonephritis; lobular glomerulonephritis; Membranoproliferative Glomerulonephritis, Type I; Mesangiocapillary Glomerulonephritis
Parent terms: is a immune system disease; is a Chronic Mesangial Proliferative Glomerulonephritis
Child terms with annotated genes: nephrotic syndrome type 7 (1); hypotrichosis-lymphedema-telangiectasia-renal defect syndrome (1)
